Organism: Mus musculus
Source: miEAA, miRWalk Organs mature

microRNAs (8):
- mmu-miR-124-3p
- mmu-miR-206-3p
- mmu-miR-29b-3p
- mmu-miR-205-5p
- mmu-miR-134-5p
- mmu-miR-16-5p
- mmu-miR-9-5p
- mmu-miR-125b-5p

microRNA set: Neurons
